interleukin-1 receptor activity
Danio rerio, Gene Ontology annotations

Combining with interleukin-1 to initiate a change in cell activity. Interleukin-1 is produced mainly by activated macrophages and is involved in the inflammatory response.

Identifier: GO:0004908
Synonyms: IL-1 receptor activity; IL-1R
Parent terms: is a cytokine receptor activity
Aspect: molecular function
Evidence codes: IEA electronic annotation

Genes annotated directly: enables, IEA (4):
il1rap, zmp:0000000936, il1rapl1a, il1rapl2
